# acrosomal membrane

Organism: Homo sapiens
Source: Harmonizome dataset GO Cellular Component Annotations 2015
Set type: cellular component

The membrane that surrounds the acrosomal lumen. The acrosome is a special type of lysosome in the head of a spermatozoon that contains acid hydrolases and is concerned with the breakdown of the outer membrane of the ovum during fertilization. (Gene Ontology, GO_0002080)

Genes (16):
PLA1A, IFT88, ATP8B3, CAV1, TEX101, CAV2, PCSK4, IZUMO1, RND2, SERPINA5, BSG, FLOT2, SPACA1, SPACA3, SUN1, TEKT3

Link: http://amigo.geneontology.org/amigo/term/GO:0002080
